# Ambiguous genitalia due to virilization

Organism: Homo sapiens
Source: Enrichr library DisGeNET
Set type: genes associated with a disease
Resource: https://www.disgenet.org

Genes (9):
- TBX15 (T-box transcription factor 15)
- SRY (sex determining region Y)
- POR (cytochrome p450 oxidoreductase)
- WT1 (WT1 transcription factor)
- CYP11B1 (cytochrome P450 family 11 subfamily B member 1)
- HSD3B2 (hydroxy-delta-5-steroid dehydrogenase, 3 beta- and steroid delta-isomerase 2)
- TNXB (tenascin XB)
- MKS1 (MKS transition zone complex subunit 1)
- CYP19A1 (cytochrome P450 family 19 subfamily A member 1)
